CoA-transferase activity
Rattus norvegicus, Gene Ontology annotations

Catalysis of the transfer of a coenzyme A (CoA) group from one compound (donor) to another (acceptor).

Identifier: GO:0008410
Parent terms: is a transferase activity, transferring sulphur-containing groups
Child terms with annotated genes: succinyl-CoA:3-oxo-acid CoA-transferase activity (5); acetate CoA-transferase activity (1); propionate CoA-transferase activity (1); succinate-hydroxymethylglutarate CoA-transferase activity (1)
Aspect: molecular function
Evidence codes: IEA electronic annotation

Genes annotated directly: enables, IEA (6):
Oxct2b Sugct Bmp8b Oxct2a Bmp8a Oxct1

Further genes annotated to more specific terms (2):
Acsm3 Acaa1a
